Phenotype: Abnormal Eustachian tube morphology
Species: Homo sapiens
Database: Human Phenotype Ontology gene annotations
Description: A structural anomaly of the Eustachian tube (ET). The ET is a biomechanical valve between the nasopharynx and the middle ear. Physiologically, it controls the passive adaptation of the middle ear air pressure to the ambient air pressure primarily via direct muscular actions of the soft palate. In the closed state it protects the middle ear. Inadequate function of the ET causes middle ear ventilation disorders.
Identifier: HP:0040115
Synonyms: Abnormality of the Eustachian tube
Parent terms: is a Abnormality of the middle ear

Genes with this phenotype in their diseases (6):
- MSX1 (msh homeobox 1): Isolated cleft lip (ORPHA:199302, occasional)
- WDR26 (WD repeat domain 26): Intellectual disability-seizures-abnormal gait-facial dysmorphism syndrome (ORPHA:513456, occasional)
- IRF6 (interferon regulatory factor 6): Isolated cleft lip (ORPHA:199302, occasional)
- NECTIN1 (nectin cell adhesion molecule 1): Isolated cleft lip (ORPHA:199302, occasional)
- TP63 (tumor protein p63): Isolated cleft lip (ORPHA:199302, occasional)
- TAF11 (TATA-box binding protein associated factor 11): Isolated cleft lip (ORPHA:199302, occasional)
